# integumental system superficial muscle

Organism: Mus musculus
Source: Alliance of Genome Resources curated wild-type expression
Aspect: anatomical structure

Genes expressed here (3):
- Arnt (aryl hydrocarbon receptor nuclear translocator): (TS23, RNA in situ) PMID:8589438; (TS22, immunohistochemistry) PMID:8589438; 2 more
- Pax3 (paired box 3): (TS26, immunohistochemistry) PMID:16316407
- Prkaca (protein kinase, cAMP dependent, catalytic, alpha): (TS24, RNA in situ) PMID:8794865

Further genes annotated to more specific terms (3):
- Aspn (asporin)
- Igf2bp1 (insulin-like growth factor 2 mRNA binding protein 1)
- Pitx2 (paired-like homeodomain transcription factor 2)

Identifier: EMAPA:18188
Parent terms: part of integumental system muscle
Child terms with annotated genes: panniculus carnosus group (4)
